Organism: Mus musculus
Source: Alliance of Genome Resources disease annotations
Evidence codes: IEA electronic annotation

Associated genes (1):
- Mpz (myelin protein zero): implicated via orthology, IEA based on MPZ (Hsa)

Disease: Charcot-Marie-Tooth disease dominant intermediate D
A Charcot-Marie-Tooth disease intermediate type that has material basis in heterozygous mutation in the myelin protein-zero gene (MPZ) on chromosome 1q23.
Identifier: DOID:0110200
Synonyms: autosomal dominant intermediate Charcot-Marie-Tooth disease type D; Charcot-Marie-Tooth Neuropathy, Dominant Intermediate D; CMTDID; DI-CMTD
Parent terms: is a Charcot-Marie-Tooth disease intermediate type; is a autosomal dominant disease
